Organism: Homo sapiens
Source: Probes & Drugs

Targets (14):
- FFP: biochemical pActivity 4.7
- LMNA (lamin A/C): biochemical pActivity 4.45
- L3MBTL1 (L3MBTL histone methyl-lysine binding protein 1): biochemical pActivity 5.5
- GFER (growth factor, augmenter of liver regeneration): biochemical pActivity 6.57
- TGR: biochemical pActivity 5.2
- MAPT (microtubule associated protein tau): biochemical pActivity 4.7
- ALDH1A1 (aldehyde dehydrogenase 1 family member A1): biochemical pActivity 4.55
- PKM (pyruvate kinase M1/2): biochemical pActivity 5.15
- MEN1 (menin 1): biochemical pActivity 4.7
- KMT2A (lysine methyltransferase 2A): biochemical pActivity 4.7
- ALOX15 (arachidonate 15-lipoxygenase): biochemical pActivity 5.4
- RAD52 (RAD52 DNA repair protein): biochemical pActivity 4.86
- ALOX12 (arachidonate 12-lipoxygenase, 12S type): biochemical pActivity 5.05
- RORC (RAR related orphan receptor C): biochemical pActivity 4.62

Compound: PD011411
